toxoplasmosis
Homo sapiens, Harmonizome dataset GeneRIF Biological Term Annotations

A coccidiosis that has_material_basis_in protozoan Toxoplasma gondii. The parasite effects most genera of warm-blooded animals, including humans, but the primary host is the felid (cat) family. Animals are infected by eating infected meat, by ingestion of feces of a cat that has itself recently been infected, or transmission_by mother to fetus. The symptoms include bilateral, nontender cervical or axillary lymphadenopathy, fever, malaise, myalgia, hepatosplenomegaly, anemia and leukopenia. (Human Disease Ontology, DOID_9965)

Set type: biological term
Association: gene-biological term associations from literature-supported statements describing functions of genes
Measurement: association by literature curation

Genes (10):
- IFNG (interferon gamma)
- COL2A1 (collagen type II alpha 1 chain)
- P2RX7 (purinergic receptor P2X 7)
- HLA-G (major histocompatibility complex, class I, G)
- ERAP1 (endoplasmic reticulum aminopeptidase 1)
- IRAK4 (interleukin 1 receptor associated kinase 4)
- IL10 (interleukin 10)
- NOD2 (nucleotide binding oligomerization domain containing 2)
- RHD (Rh blood group D antigen)
- ABCA4 (ATP binding cassette subfamily A member 4)
